# regulation of mitotic spindle assembly

Organism: Mus musculus
Source: Gene Ontology annotations
Aspect: biological process
Evidence codes: IBA biological aspect of ancestor; IEA electronic annotation; ISO sequence orthology; ISS sequence or structural similarity

Any process that modulates the frequency, rate or extent of mitotic spindle assembly.

Genes annotated directly (11):
- Nat9 (N-acetyltransferase 9 (GCN5-related, putative)): involved in, IBA
- Hnrnpu (heterogeneous nuclear ribonucleoprotein U): involved in, ISS; IEA; ISO
- Drg1 (developmentally regulated GTP binding protein 1): involved in, ISS; IEA; ISO
- Hspa1a (heat shock protein family A (Hsp70) member 1A): involved in, ISS; ISO
- Hspa1b (heat shock protein family A (Hsp70) member 1B): involved in, ISS; ISO
- Chmp3 (charged multivesicular body protein 3): involved in, IEA
- Ripor2 (RHO family interacting cell polarization regulator 2): involved in, ISO
- Eml3 (echinoderm microtubule associated protein like 3): involved in, ISS; IEA; ISO
- Rcc1 (regulator of chromosome condensation 1): involved in, IBA
- Ccsap (centriole, cilia and spindle associated protein): involved in, ISS; IBA; IEA; ISO
- Tpr (translocated promoter region, nuclear basket protein): involved in, ISS; IBA; ISO

Genes annotated directly: involved in, IEA; ISO (11):
- Chmp7 (charged multivesicular body protein 7)
- Vps4b (vacuolar protein sorting 4B)
- Chmp1a (charged multivesicular body protein 1A)
- Chmp1b (charged multivesicular body protein 1B)
- Chmp2a (charged multivesicular body protein 2A)
- Chmp6 (charged multivesicular body protein 6)
- Chmp5 (charged multivesicular body protein 5)
- Cep97 (centrosomal protein 97)
- Chmp2b (charged multivesicular body protein 2B)
- Plk1 (polo like kinase 1)
- Chmp4c (charged multivesicular body protein 4C)

Identifier: GO:1901673
Synonyms: regulation of spindle assembly involved in mitosis
Parent terms: is a regulation of mitotic spindle organization; is a regulation of spindle assembly
Regulates: regulates mitotic spindle assembly
